Agrobacterium fabrum str. C58: curated Gene Ontology annotations
Source: UniProt-GOA
Evidence codes: EXP inferred from experiment; IDA direct assay; IGC genomic context; IMP mutant phenotype; IPI physical interaction; ISS sequence or structural similarity; NAS non-traceable author statement; TAS traceable author statement

2-dehydro-3-deoxy-L-arabinonate dehydratase activity (molecular function, GO:0047449)
- gguC (2-dehydro-3-deoxy-L-arabinonate dehydratase): enables, IDA PMID:24831290

4 iron, 4 sulfur cluster binding (molecular function, GO:0051539)
- phrB ((6-4) photolyase): enables, IDA PMID:23589886

4-hydroxy-tetrahydrodipicolinate synthase activity (molecular function, GO:0008840)
- dapA (4-hydroxy-tetrahydrodipicolinate synthase): enables, IDA PMID:24677246

4-hydroxyproline epimerase activity (molecular function, GO:0047580)
- Atu0398 (4-hydroxyproline 2-epimerase): enables, EXP PMID:24980702
- Atu4684 (Trans-3-hydroxy-L-proline dehydratase): enables, EXP PMID:24980702

ATP hydrolysis activity (molecular function, GO:0016887)
- fliI (Flagellum-specific ATP synthase): enables, ISS
- virB11 (Type IV secretion system ATPase VirB11): enables, ISS
- virD4 (Type IV secretion system-coupling protein VirD4): enables, ISS
- virB4 (Type IV secretion system ATPase VirB4): enables, EXP PMID:8152380

ATPase-coupled transmembrane transporter activity (molecular function, GO:0042626)
- lolD (Lipoprotein-releasing system ATP-binding protein LolD): enables, ISS

DNA (6-4) photolyase activity (molecular function, GO:0003914)
- phrB: enables, IDA PMID:23589886

DNA binding (molecular function, GO:0003677)
- virD1 (T-DNA border endonuclease VirD1): enables, IDA PMID:9689041
- virC1 (Protein virC1): enables, IGC PMID:2592351
- virE2 (Single-strand DNA-binding protein): enables, TAS PMID:15012192; enables, ISS
- virC2 (Protein virC2): enables, IGC PMID:15028687
- virD2 (T-DNA border endonuclease VirD2): enables, IDA PMID:9689041

DNA-binding transcription activator activity (molecular function, GO:0001216)
- traR (Transcriptional activator protein TraR): enables, IPI with RefSeq:NC_003065.3 PMID:12753196; enables, IMP PMID:12753196; enables, IMP PMID:17376086

DNA-binding transcription repressor activity (molecular function, GO:0001217)
- ohrR (HTH marR-type domain-containing protein): enables, IPI with RefSeq:NC_003062.2 PMID:16428387

FAD binding (molecular function, GO:0071949)
- phrA (Deoxyribodipyrimidine photo-lyase): enables, IDA PMID:22066008
- phrB: enables, IDA PMID:22066008; enables, IDA PMID:23589886

FMN reductase (NADH) activity (molecular function, GO:0052874)
- smoA (FMN reductase (NADH) SmoA): enables, EXP PMID:35074914

L-aspartate oxidase activity (molecular function, GO:0008734)
- nadB (L-aspartate oxidase): enables, ISS

L-iditol 2-dehydrogenase (NAD+) activity (molecular function, GO:0003939)
- Atu3164 (Galactitol 2-dehydrogenase): enables, EXP PMID:26472925

acyl-L-homoserine-lactone lactonohydrolase activity (molecular function, GO:0102007)
- aiiB (N-acyl homoserine lactonase AiiB): enables, EXP PMID:17900178
- attM (N-acyl homoserine lactonase AttM): enables, ISS

acyltransferase activity, transferring groups other than amino-acyl groups (molecular function, GO:0016747)
- Atu2258 (Acetyltransferase Atu2258): enables, IDA PMID:23184347

adenylyl-sulfate reductase (thioredoxin) activity (molecular function, GO:0043866)
- cysH (Adenosine 5'-phosphosulfate reductase): enables, EXP PMID:10464198

arginase activity (molecular function, GO:0004053)
- arcA (Arginase): enables, ISS

carnitine 3-dehydrogenase activity (molecular function, GO:0047728)
- Atu5344 (L-carnitine dehydrogenase/betainyl-CoA thioesterase): enables, ISS

cobalt ion binding (molecular function, GO:0050897)
- dpe (D-psicose 3-epimerase): enables, IDA PMID:16461638

deoxyribodipyrimidine photo-lyase activity (molecular function, GO:0003904)
- phrA: enables, IDA PMID:22066008

galactarate dehydratase activity (molecular function, GO:0008867)
- Atu4196 (Mandelate racemase/muconate lactonizing enzyme C-terminal domain-containing protein): enables, IDA PMID:24926996

galactitol 2-dehydrogenase activity (molecular function, GO:0047713)
- Atu3164: enables, IDA PMID:26472925

glycerol kinase activity (molecular function, GO:0004370)
- glpK (Glycerol kinase): enables, ISS

hexosyltransferase activity (molecular function, GO:0016758)
- mfpsA (Mannosylfructose-phosphate synthase): enables, IDA PMID:17728402

homoserine O-acetyltransferase activity (molecular function, GO:0004414)
- metAA (Homoserine O-acetyltransferase): enables, EXP PMID:23085540

identical protein binding (molecular function, GO:0042802)
- virB10 (Type IV secretion system protein VirB10): enables, IPI with UniProtKB:P17800 PMID:10633111; enables, IPI with UniProtKB:P17800 PMID:21763312
- virE2: enables, IPI with UniProtKB:P08062 PMID:18165307; enables, IPI with UniProtKB:P08062 PMID:23769668
- pcs (Phosphatidylcholine synthase): enables, IPI with UniProtKB:A9CIM3 PMID:24931117
- virB8 (Type IV secretion system protein VirB8): enables, IPI with UniProtKB:P17798 PMID:10633111; enables, IPI with UniProtKB:P17798 PMID:16481621; enables, IPI with UniProtKB:P17798 PMID:21398549

manganese ion binding (molecular function, GO:0030145)
- dpe: enables, IDA PMID:16461638; enables, IDA PMID:16876192

mannosylfructose-phosphate synthase activity (molecular function, GO:0103011)
- mfpsA: enables, EXP PMID:17728402

monooxygenase activity (molecular function, GO:0004497)
- virH2 (P-450 monoxygenase): enables, IDA PMID:9791116
- rutA (Pyrimidine monooxygenase RutA): enables, ISS
- virH1 (P-450 monooxygenase): enables, IDA PMID:9791116

ornithine cyclodeaminase activity (molecular function, GO:0008473)
- ocd (Ornithine cyclodeaminase): enables, EXP PMID:3281832

ornithine-acyl [acyl carrier protein] N-acyltransferase activity (molecular function, GO:0043810)
- olsB (L-ornithine N(alpha)-acyltransferase): enables, ISS

phosphatase activity (molecular function, GO:0016791)
- mfppA (Mannosylfructose-phosphate phosphatase): enables, IDA PMID:17728402

phosphatidylcholine synthase activity (molecular function, GO:0050520)
- pcs: enables, IDA PMID:18978052; enables, IDA PMID:14663079; enables, EXP PMID:17010159

phosphorelay response regulator activity (molecular function, GO:0000156)
- virG (Regulatory protein VirG): enables, TAS PMID:15012192

polyphosphate kinase activity (molecular function, GO:0008976)
- Atu0418 (ADP-polyphosphate phosphotransferase): enables, EXP PMID:19001261

protein binding (molecular function, GO:0005515)
- virD1: enables, IPI with UniProtKB:P07165 PMID:17505518
- tzs (Adenylate dimethylallyltransferase): enables, IPI with UniProtKB:P17795 PMID:18165307
- impK (OmpA-like domain-containing protein): enables, IPI with UniProtKB:A9CGF9 PMID:19395482
- virC1: enables, IPI with UniProtKB:P07166 PMID:17505518; enables, IPI with UniProtKB:P18591 PMID:17505518; enables, IPI with UniProtKB:P18592 PMID:17505518
- virB10: enables, IPI with UniProtKB:P17798 PMID:10633111; enables, IPI with UniProtKB:P17799 PMID:10633111; enables, IPI with UniProtKB:P17798 PMID:21763312
- Atu2573 (Amino acid--[acyl-carrier-protein] ligase): enables, IPI with UniProtKB:A9CHM9 PMID:23541895; enables, IPI with UniProtKB:Q89VT6 PMID:23541895
- virE2: enables, IPI with UniProtKB:Q9MA75 PMID:12124400; enables, IPI with UniProtKB:P08063 PMID:18678909
- virC2: enables, IPI with UniProtKB:P07165 PMID:17505518
- virF (Exported virulence protein): enables, IDA PMID:12795696
- virD2: enables, IPI with UniProtKB:P07165 PMID:17505518
- virD4: enables, IPI with UniProtKB:P07165 PMID:17505518
- virB5 (Type IV secretion system protein VirB5): enables, IPI with UniProtKB:P58758 PMID:18165307
- Atu5117 (HEPN domain-containing protein): enables, IPI with UniProtKB:P06668 PMID:18056647; enables, IPI with UniProtKB:Q8VT82 PMID:18056647
- impL (IcmF family protein): enables, IPI with UniProtKB:Q7CUN4 PMID:19395482
- Atu2571 (Aminoacyl carrier protein): enables, IPI with UniProtKB:Q7CWR3 PMID:23541895
- virB9 (Type IV secretion system protein VirB9): enables, IPI with UniProtKB:P17800 PMID:10633111
- virB8: enables, IPI with UniProtKB:P17800 PMID:10633111; enables, IPI with UniProtKB:P17800 PMID:21763312
- virE1 (Protein virE1): enables, IPI with UniProtKB:P08062 PMID:18678909

protein histidine kinase activity (molecular function, GO:0004673)
- Atu1990 (histidine kinase): enables, TAS PMID:15035636

protein homodimerization activity (molecular function, GO:0042803)
- hemF (Oxygen-dependent coproporphyrinogen-III oxidase): enables, ISS

protein tyrosine phosphatase activity (molecular function, GO:0004725)
- Atu6005 (Cytokinin glycosidase domain-containing protein): enables, TAS PMID:1915286; enables, TAS PMID:8596628; enables, TAS PMID:10737141
- rolB (Cytokinin glycosidase domain-containing protein): enables, ISS
- Atu6004 (Cytokinin glycosidase domain-containing protein): enables, ISS

racemase and epimerase activity, acting on carbohydrates and derivatives (molecular function, GO:0016857)
- dpe: enables, IDA PMID:16461638

red or far-red light photoreceptor activity (molecular function, GO:0009883)
- Atu1990: enables, TAS PMID:15035636

sequence-specific DNA binding (molecular function, GO:0043565)
- traR: enables, IPI with RefSeq:NC_003065.3 PMID:10220379

tagatose kinase activity (molecular function, GO:0050317)
- Atu3166 (Tagatose kinase): enables, IDA PMID:26472925

trans-L-3-hydroxyproline dehydratase activity (molecular function, GO:0050346)
- Atu4684: enables, IDA PMID:24980702

transaldolase activity (molecular function, GO:0004801)
- tal (Transaldolase): enables, ISS

transcription cis-regulatory region binding (molecular function, GO:0000976)
- ohrR: enables, IPI with RefSeq:NC_003062.2 PMID:16428387
- traR: enables, IPI with RefSeq:NC_003065.3 PMID:12753196; enables, IMP PMID:12753196; enables, IMP PMID:17376086

uronate dehydrogenase activity (molecular function, GO:0050388)
- udh (Uronate dehydrogenase): enables, IDA PMID:19060141

DNA-mediated transformation (biological process, GO:0009294)
- virE2: involved in, IDA PMID:12124400

L-proline metabolic process (biological process, GO:0006560)
- lhpI (Cis-3-hydroxy-L-proline dehydratase): involved in, IDA PMID:27929065

SOS response (biological process, GO:0009432)
- Atu3230 (Damage-inducible protein): involved in, EXP PMID:15458417
- Atu3229 (DNA-directed DNA polymerase): involved in, EXP PMID:15458417
- dnaE2-1 (Error-prone DNA polymerase 1): involved in, EXP PMID:15458417

amino acid metabolic process (biological process, GO:0006520)
- Atu6001 (Cytokinin glycosidase domain-containing protein): involved in, ISS

chemotaxis (biological process, GO:0006935)
- cheY (Response regulatory domain-containing protein): involved in, IGC PMID:9767126
- Atu0514 (Methyl-accepting chemotaxis protein): involved in, IGC PMID:9767126
- motA (Motility protein A): involved in, IMP PMID:9161425
- fliN (Flagellar motor switch protein FliN): involved in, IMP PMID:9161425
- cheB (Protein-glutamate methylesterase/protein-glutamine glutaminase): involved in, IGC PMID:9767126
- fliM (Flagellar motor switch protein FliM): involved in, IMP PMID:9161425
- cheR (Chemotaxis protein methyltransferase): involved in, IGC PMID:9767126
- fliG (Flagellar motor switch protein FliG): involved in, IMP PMID:9161425
- cheA (Chemotaxis protein CheA): involved in, IGC PMID:9767126

disaccharide biosynthetic process (biological process, GO:0046351)
- mfpsA: involved in, IDA PMID:17728402
- mfppA: involved in, IDA PMID:17728402

galactitol metabolic process (biological process, GO:0019402)
- Atu3164: involved in, IDA PMID:26472925
- Atu3166: involved in, IDA PMID:26472925

glycerol metabolic process (biological process, GO:0006071)
- glpK: involved in, ISS

import into nucleus (biological process, GO:0051170)
- virD1: involved in, IDA PMID:9689041
- virD2: involved in, IDA PMID:9689041

negative regulation of DNA-templated transcription (biological process, GO:0045892)
- lexA (LexA repressor): involved in, EXP PMID:15458417

phospholipid biosynthetic process (biological process, GO:0008654)
- pcs: involved in, IDA PMID:18978052; involved in, IDA PMID:14663079

photoreactive repair (biological process, GO:0000719)
- phrA: involved in, IMP PMID:22066008
- phrB: involved in, IDA PMID:23589886; involved in, IMP PMID:22066008

protein folding (biological process, GO:0006457)
- secB (Protein-export protein SecB): involved in, ISS
- virE1: involved in, TAS PMID:15012192

protein secretion (biological process, GO:0009306)
- secE (Protein translocase subunit SecE): involved in, ISS
- secB: involved in, ISS
- ffh (Signal recognition particle protein): involved in, ISS

protein secretion by the type II secretion system (biological process, GO:0015628)
- secD (Multifunctional fusion protein): involved in, ISS
- secA (Protein translocase subunit SecA): involved in, ISS

protein secretion by the type IV secretion system (biological process, GO:0030255)
- virB10: involved in, IGC PMID:2194232
- virD5 (VirA/G regulated protein): involved in, TAS PMID:16709150
- virB2 (Type IV secretion system pilin protein VirB2): involved in, IGC PMID:2194232
- virB11: involved in, IGC PMID:2194232
- virB6 (Type IV secretion system protein VirB6): involved in, IGC PMID:2194232
- virB3 (Type IV secretion system protein VirB3): involved in, IGC PMID:2194232
- virD4: involved in, TAS PMID:16709150
- virB5: involved in, IGC PMID:2194232
- virB9: involved in, IGC PMID:2194232
- virB1 (Type IV secretion system protein VirB1): involved in, IGC PMID:2194232
- virB8: involved in, IGC PMID:2194232
- virB4: involved in, IGC PMID:2194232
- virB7 (Type IV secretion system outer membrane lipoprotein VirB7): involved in, IGC PMID:2194232

red, far-red light phototransduction (biological process, GO:0009585)
- Atu1990: involved in, TAS PMID:15035636

symbiont-mediated induction of tumor or growth in host (biological process, GO:0051819)
- Atu6005: involved in, TAS PMID:1915286; involved in, TAS PMID:8596628; involved in, TAS PMID:10737141
- rolB: involved in, ISS
- Atu6004: involved in, ISS

ATP-binding cassette (ABC) transporter complex (cellular component, GO:0043190)
- lolD: part of, ISS

bacterial-type flagellum (cellular component, GO:0009288)
- fliI: part of, IMP PMID:10411267

bacterial-type flagellum basal body (cellular component, GO:0009425)
- flgI (Flagellar P-ring protein): part of, NAS PMID:9161424
- fliE (Flagellar hook-basal body complex protein FliE): part of, NAS PMID:9161424
- flgC (Flagellar basal-body rod protein FlgC): part of, NAS PMID:9161424
- flgG (Flagellar basal-body rod protein FlgG): part of, NAS PMID:9161424
- flgH (Flagellar L-ring protein): part of, NAS PMID:9161424
- flgB (Flagellar basal body rod protein FlgB): part of, NAS PMID:9161424

bacterial-type flagellum basal body, rod (cellular component, GO:0030694)
- flgF (Flagellar basal-body rod protein FlgF): part of, NAS PMID:10411267

cell outer membrane (cellular component, GO:0009279)
- virB10: located in, ISS
- virB9: located in, ISS
- virB7: located in, ISS

cell surface (cellular component, GO:0009986)
- virB5: located in, EXP PMID:17975085

cytoplasm (cellular component, GO:0005737)
- Atu5344: located in, ISS
- nadB: located in, ISS

extracellular region (cellular component, GO:0005576)
- virB2: located in, EXP PMID:9573157; located in, EXP PMID:24971727; located in, EXP PMID:11741876
- virB1: located in, EXP PMID:9835041; located in, EXP PMID:10852875; located in, EXP PMID:9023203

host cell nucleus (cellular component, GO:0042025)
- virE2: located in, ISS in interaction with taxon 176299

periplasmic space (cellular component, GO:0042597)
- ugpB (sn-glycerol-3-phosphate-binding periplasmic protein UgpB): located in, ISS
- virB5: located in, ISS
- virB1: located in, EXP PMID:9023203; located in, EXP PMID:17631630

pilus (cellular component, GO:0009289)
- Atu0226 (Pilus formation protein N-terminal domain-containing protein): part of, NAS PMID:11743193
- ctpE (Components of type IV pilus): part of, ISS
- ctpG (Bacterial type II secretion system protein E domain-containing protein): part of, ISS
- virB2: located in, EXP PMID:36750723; located in, EXP PMID:9573157; located in, EXP PMID:36513067
- ctpI (Type II secretion system protein GspF domain-containing protein): part of, ISS
- ctpD (BON domain-containing protein): part of, ISS
- ctpH (Type II secretion system protein GspF domain-containing protein): part of, ISS
- virB5: located in, EXP PMID:10601205; located in, EXP PMID:17975085
- ctpC (SAF domain-containing protein): part of, ISS
- ctpB (Prepilin type IV endopeptidase peptidase domain-containing protein): part of, ISS
- ctpF (Components of type IV pilus): part of, ISS
- ctpA (Components of type IV pilus, pilin subunit): part of, ISS

plasma membrane (cellular component, GO:0005886)
- virB10: located in, ISS
- ugpE (sn-glycerol-3-phosphate transport system permease protein UgpE): located in, ISS
- ugpA (sn-glycerol-3-phosphate transport system permease protein UgpA): located in, ISS
- virB2: located in, EXP PMID:8405938; located in, EXP PMID:8824616
- virB11: located in, EXP PMID:12177443
- virB6: located in, EXP PMID:29976757; located in, EXP PMID:10913084
- virB3: located in, EXP PMID:20348257
- virD4: located in, EXP PMID:1909421; located in, EXP PMID:12177443
- pcs: located in, ISS
- virB1: located in, EXP PMID:9023203
- virB8: located in, EXP PMID:20133577
- virB4: located in, EXP PMID:8152380; located in, EXP PMID:12177443; located in, EXP PMID:17038312

protein-DNA complex (cellular component, GO:0032993)
- ohrR: part of, IPI with RefSeq:NC_003062.2 PMID:16428387
- traR: part of, IPI with RefSeq:NC_003065.3 PMID:10220379; part of, IPI with RefSeq:NC_003065.3 PMID:12753196; part of, IMP PMID:12753196

type II protein secretion system complex (cellular component, GO:0015627)
- secD: part of, ISS
- secA: part of, ISS

type IV secretion system complex (cellular component, GO:0043684)
- virB10: part of, IGC PMID:2194232
- virB2: part of, IGC PMID:2194232
- virB11: part of, IGC PMID:2194232
- virB6: part of, IGC PMID:2194232
- virB3: part of, IGC PMID:2194232
- virD4: part of, TAS PMID:16709150
- virB5: part of, IGC PMID:2194232
- virB9: part of, IGC PMID:2194232
- virB1: part of, IGC PMID:2194232
- virB8: part of, IGC PMID:2194232
- virB4: part of, IGC PMID:2194232
- virB7: part of, IGC PMID:2194232
